Organism: Homo sapiens
Source: Harmonizome dataset HMDB Metabolites of Enzymes
Set type: metabolite
Association: protein-metabolite associations by manual literature curation
Measurement: association by literature curation

Genes (34):
- CEL (carboxyl ester lipase)
- CES1 (carboxylesterase 1)
- PNLIPRP2 (pancreatic lipase related protein 2 (gene/pseudogene))
- APOA4 (apolipoprotein A4)
- LIPE (lipase E, hormone sensitive type)
- LIPA (lipase A, lysosomal acid type)
- CD36 (CD36 molecule (CD36 blood group))
- PNLIPRP1 (pancreatic lipase related protein 1)
- CPT1B (carnitine palmitoyltransferase 1B)
- APOA5 (apolipoprotein A5)
- PNLIP (pancreatic lipase)
- APOC3 (apolipoprotein C3)
- DGAT2 (diacylglycerol O-acyltransferase 2)
- PNPLA3 (patatin like domain 3, 1-acylglycerol-3-phosphate O-acyltransferase)
- MTTP (microsomal triglyceride transfer protein)
- LIPF (lipase F, gastric type)
- MGLL (monoglyceride lipase)
- LIPG (lipase G, endothelial type)
- PLB1 (phospholipase B1)
- CETP (cholesteryl ester transfer protein)
- APOE (apolipoprotein E)
- PNPLA4 (patatin like domain 4, phospholipase and triacylglycerol lipase)
- CPT2 (carnitine palmitoyltransferase 2)
- APOA1 (apolipoprotein A1)
- LPL (lipoprotein lipase)
- MOGAT3 (monoacylglycerol O-acyltransferase 3)
- APOB (apolipoprotein B)
- LIPC (lipase C, hepatic type)
- SLC27A1 (solute carrier family 27 member 1)
- MOGAT1 (monoacylglycerol O-acyltransferase 1)
- MOGAT2 (monoacylglycerol O-acyltransferase 2)
- DGAT1 (diacylglycerol O-acyltransferase 1)
- P4HB (prolyl 4-hydroxylase subunit beta)
- CPT1A (carnitine palmitoyltransferase 1A)

Gene list: TG(20:1(11Z)/24:1(15Z)/20:5(5Z,8Z,11Z,14Z,17Z))
Link: http://www.hmdb.ca/metabolites/HMDB50581
